Organism: Homo sapiens
Source: Enrichr library Jensen TISSUES
Set type: genes or proteins expressed in a tissue or cell type
Resource: http://tissues.jensenlab.org/

Genes (34):
UGT8 EIF2B4 EIF2B3 SBF2 SPG11 HYCC1 HEPACAM CPVL SLC25A17 GJC3 TREM2 OMG RTN4RL1 TNFRSF19 TGM5 MAL ABCD1 GJC2 MMADHC OLIG1 CLDN11 MTMR2 PRX EIF2B2 EIF2B5
QKI POU3F1 MLC1 MOBP LAMA2 MPZ EIF2B1 PMP22 TRIM65

Gene set: Cerebral_white_matter
